Gene set: proteasome-mediated ubiquitin-dependent protein catabolic process (GO:0043161)
Species: Caenorhabditis elegans
Database: WormEnrichr library GO Biological Process 2018
Set type: genes annotated to a Gene Ontology biological process

Genes (96):
ncl-1, cdt-2, ubc-14, wwp-1, rbx-2, ufd-2, pbs-3, rpt-2, fbxl-3, rpn-2, ubxn-2, lin-41, cul-4, rbx-1, rpn-5, Y53G8AR.8, ubc-26, apc-1, C10G11.8, hecw-1, ubc-22, pbs-7, ubc-12, pbs-6, rpn-8,
Y54E10A.11, ubc-7, F56F11.4, siah-1, C18B12.4, pas-4, pbs-4, sel-1, cul-2, pas-3, pas-5, ubc-20, ufd-3, pbs-5, wdr-23, such-1, pas-1, ubc-1, spsb-1, F44B9.5, pbs-2, npp-20, rad-23, bath-41, rpn-12,
ddb-1, hsp-4, fsn-1, hsp-3, cdc-48.2, rpt-4, rpt-6, fem-1, bath-43, Y92H12A.2, sel-11, mel-26, rpt-3, Y57A10A.31, pas-6, rpn-11, bath-42, gfi-3, cdc-48.1, rpn-1, fbxl-1, zyg-11, bath-44, ubc-21, B0564.6,
pas-7, ubr-1, pbs-1, gid-2, ubc-16, rpt-1, pas-2, der-2, ubc-3, rpn-7, C28G1.10, marc-6, maea-1, skpt-1, apc-11, rpt-5, spsb-2, rnf-121, apc-17, nhl-1, F37A4.5
